regulation of SREBP signaling pathway
Sus scrofa, Gene Ontology annotations

Any process that modulates the frequency, rate or extent of the SREBP signaling pathway.

Identifier: GO:2000638
Synonyms: regulation of SREBP-mediated signaling pathway; regulation of SREBP-mediated signalling pathway
Parent terms: is a regulation of cellular response to stress; is a regulation of intracellular signal transduction
Regulates: regulates SREBP signaling pathway
Child terms with annotated genes: negative regulation of SREBP signaling pathway (2); positive regulation of SREBP signaling pathway (3)
Aspect: biological process
Evidence codes: IEA electronic annotation

Genes annotated directly (1):
- AMFR (autocrine motility factor receptor): involved in, IEA

Further genes annotated to more specific terms (5):
PAQR3, INSIG2, SPRING1, INSIG1, ZBTB7B
